LINC01912
Homo sapiens, Enrichr library lncHUB lncRNA Co-Expression

Set type: genes whose expression correlates most with the named gene across public RNA-seq samples
Resource: https://amp.pharm.mssm.edu/lnchub/

Genes (100):
ACOT9 ADPRHL1 ANLN ARSI AVEN AXL BMP1 C10orf55 C5orf46 C8orf58 CAV1 CAVIN1 CCIN CD248 CKAP2L CKAP4 CMKLR2 COL5A1 COLGALT1 COPS3 CORO1C DCBLD1 DIRC1 DNAJB4 DPP9
DRAP1 DSEL E2F7 EIF2S1 ELK3 EMP3 ERCC2 FAM180A FAP FCF1 FGF5 FOSL1 FOXD1 FTSJ1 GPR176 HAS2 HHIPL1 HS3ST3A1 HTRA3 IGFL3 IKBIP ITGA5 KIF4B LGALS1 LHX8
LOXL1 LOXL2 LRRC17 LY6K MAP7D1 MMP14 MSANTD3 MT2A MXRA8 NT5E OLFML2A OLFML2B OR10A6 P3H1 P4HA2 PAGE2B PAGE5 PANX1 PDCD1LG2 PLAU PLAUR PLIN3 PPP1R18 PTPRQ PTX3
RCN3 RIN1 RPS6KA4 RTL3 SERPINB7 SERPINH1 SH2D5 SH3BGRL3 SHCBP1 SNAI2 SPANXN4 SPHK1 SSX2 SSX2B TENM2 TEX13A TEX29 TGFB1 TICAM2 TMEM158 TTC4 TUBB6 VEGFC VGLL3 ZNF668
